Organism: Caenorhabditis elegans
Source: Gene Ontology annotations
Aspect: biological process
Evidence codes: IEA electronic annotation; IMP mutant phenotype

Genes annotated directly (4):
- skn-1 (BZIP domain-containing protein;Protein skinhead-1): involved in, IMP PMID:1547503
- src-1 (Tyrosine protein-kinase src-1): involved in, IEA
- src-2 (Tyrosine protein-kinase src-2): involved in, IEA
- vps-16 (Vacuolar protein sorting-associated protein 16 homolog): involved in, IMP PMID:15843430

Further genes annotated to more specific terms (82):
abu-14 abu-15 abu-6 abu-7 abu-8 aph-1 aph-2 apr-1 apy-1 ceh-22 ceh-51 dsh-2 eff-1 efl-1 egl-15 egl-5 gex-3 glp-1 hda-1 hil-1 hlh-6 hmg-3 hmg-4 ifc-2 lam-1
let-413 let-418 let-502 let-653 lim-7 lin-35 lin-36 lin-37 lin-48 lin-53 lin-59 mab-9 med-1 med-2 mes-1 mig-14 mig-5 mom-1 mom-2 mom-4 mom-5 nas-5 nas-6 nas-7 pen-2
pha-2 pha-4 pop-1 pyr-1 rib-1 rib-2 rsa-2 sma-1 sma-2 sma-3 spt-16 sqv-1 sqv-8 sup-36 sup-37 sys-1 tbx-2 tbx-35 tbx-37 tbx-38 ten-1 tnt-4 toca-1 toca-2 ubc-18
ubc-9 umps-1 unc-52 vang-1 wsp-1 wts-1 wve-1

GO term: digestive tract development
The process whose specific outcome is the progression of the digestive tract over time, from its formation to the mature structure. The digestive tract is the anatomical structure through which food passes and is processed.
Identifier: GO:0048565
Parent terms: is a tube development; is a animal gross anatomical part developmental process; part of digestive system development
Child terms with annotated genes: ectodermal digestive tract development (6); digestive tract morphogenesis (33); embryonic digestive tract development (32); pharynx development (46); hindgut development (3)
